Organism: Homo sapiens
Source: Harmonizome dataset GO Biological Process Annotations 2025
Set type: biological process
Association: gene-biological process associations from curated gene annotations
Measurement: association by literature curation

Genes (117):
- FUS (FUS DNA/RNA binding protein)
- PRKD2 (protein kinase D2)
- CHMP2A (charged multivesicular body protein 2A)
- PNPT1 (polyribonucleotide nucleotidyltransferase 1)
- CPSF7 (cleavage and polyadenylation specific factor 7)
- PEG10 (paternally expressed 10)
- NLRP1 (NLR family pyrin domain containing 1)
- PDCD6IP (programmed cell death 6 interacting protein)
- KCNC1 (potassium voltage-gated channel subfamily C member 1)
- ARC (activity regulated cytoskeleton associated protein)
- POLK (DNA polymerase kappa)
- AQP11 (aquaporin 11)
- CLDN1 (claudin 1)
- SHMT2 (serine hydroxymethyltransferase 2)
- COMP (cartilage oligomeric matrix protein)
- SLC9A1 (solute carrier family 9 member A1)
- NACC2 (NACC family member 2)
- EHD4 (EH domain containing 4)
- SPAST (spastin)
- ALS2 (alsin Rho guanine nucleotide exchange factor ALS2)
- NUDT21 (nudix hydrolase 21)
- OTOL1 (otolin 1)
- CPSF6 (cleavage and polyadenylation specific factor 6)
- SNCA (synuclein alpha)
- SNUPN (snurportin 1)
- EHD1 (EH domain containing 1)
- TIFA (TRAF interacting protein with forkhead associated domain)
- ALAD (aminolevulinate dehydratase)
- TMEM120A (transmembrane protein 120A)
- KCND3 (potassium voltage-gated channel subfamily D member 3)
- STOML2 (stomatin like 2)
- CUTC (cutC copper transporter)
- ECT2 (epithelial cell transforming 2)
- MAPT (microtubule associated protein tau)
- KCNC3 (potassium voltage-gated channel subfamily C member 3)
- BEND3 (BEN domain containing 3)
- ADCY8 (adenylate cyclase 8)
- LRRC8C (leucine rich repeat containing 8 VRAC subunit C)
- CALHM3 (calcium homeostasis modulator 3)
- RBMX (RNA binding motif protein X-linked)
- TP53BP1 (tumor protein p53 binding protein 1)
- ZC3H12A (zinc finger CCCH-type containing 12A)
- YME1L1 (YME1 like 1 ATPase)
- ZNF777 (zinc finger protein 777)
- IAPP (islet amyloid polypeptide)
- TGM2 (transglutaminase 2)
- ATL2 (atlastin GTPase 2)
- UPB1 (beta-ureidopropionase 1)
- MAT2A (methionine adenosyltransferase 2A)
- WDCP (WD repeat and coiled coil containing)
- RNF112 (ring finger protein 112)
- RNF135 (ring finger protein 135)
- SLC31A1 (solute carrier family 31 member 1)
- BCL11B (BCL11 transcription factor B)
- MCU (mitochondrial calcium uniporter)
- IKZF4 (IKAROS family zinc finger 4)
- OXA1L (OXA1L mitochondrial inner membrane insertase)
- ZNF746 (zinc finger protein 746)
- NLRP6 (NLR family pyrin domain containing 6)
- HLA-DRB1 (major histocompatibility complex, class II, DR beta 1)
- CARD9 (caspase recruitment domain family member 9)
- KCNC2 (potassium voltage-gated channel subfamily C member 2)
- NLRP3 (NLR family pyrin domain containing 3)
- BOK (BCL2 family apoptosis regulator BOK)
- CALHM1 (calcium homeostasis modulator 1)
- PEX5 (peroxisomal biogenesis factor 5)
- EHD3 (EH domain containing 3)
- ZNHIT6 (zinc finger HIT-type containing 6)
- HOMER1 (homer scaffold protein 1)
- DELE1 (DAP3 binding cell death enhancer 1)
- JMJD6 (jumonji domain containing 6, arginine demethylase and lysine hydroxylase)
- DDI2 (DDI proteasomal shuttling factor 2)
- MED12 (mediator complex subunit 12)
- G3BP2 (G3BP stress granule assembly factor 2)
- BLM (BLM RecQ like helicase)
- MICU1 (mitochondrial calcium uptake 1)
- BASP1 (brain abundant membrane attached signal protein 1)
- TMEM120B (transmembrane protein 120B)
- UGDH (UDP-glucose 6-dehydrogenase)
- AKR1C1 (aldo-keto reductase family 1 member C1)
- FKRP (fukutin related protein)
- PYCARD (PYD and CARD domain containing)
- STING1 (stimulator of interferon response cGAMP interactor 1)
- NINJ1 (ninjurin 1)
- NLRC4 (NLR family CARD domain containing 4)
- CARD8 (caspase recruitment domain family member 8)
- HGSNAT (heparan-alpha-glucosaminide N-acetyltransferase)
- CD247 (CD247 molecule)
- LRRC8A (leucine rich repeat containing 8 VRAC subunit A)
- NOL3 (nucleolar protein 3)
- TWNK (twinkle mtDNA helicase)
- DNM1L (dynamin 1L)
- PRMT1 (protein arginine methyltransferase 1)
- ELAVL1 (ELAV like RNA binding protein 1)
- OAS1 (2'-5'-oligoadenylate synthetase 1)
- CARD11 (caspase recruitment domain family member 11)
- LETM1 (leucine zipper and EF-hand containing transmembrane protein 1)
- ZBTB1 (zinc finger and BTB domain containing 1)
- BEST1 (bestrophin 1)
- MS4A1 (membrane spanning 4-domains A1)
- ATL3 (atlastin GTPase 3)
- TRIM72 (tripartite motif containing 72)
- VSTM5 (V-set and transmembrane domain containing 5)
- DNM1 (dynamin 1)
- ZNF395 (zinc finger protein 395)
- SAMD1 (sterile alpha motif domain containing 1)
- LRRC8D (leucine rich repeat containing 8 VRAC subunit D)
- BCL10 (BCL10 immune signaling adaptor)
- PXDN (peroxidasin)
- MOSPD2 (motile sperm domain containing 2)
- TMEM70 (transmembrane protein 70)
- RIPK2 (receptor interacting serine/threonine kinase 2)
- PRMT8 (protein arginine methyltransferase 8)
- GLRA3 (glycine receptor alpha 3)
- MPP2 (MAGUK p55 scaffold protein 2)
- GSDMD (gasdermin D)
- APP (amyloid beta precursor protein)

Set: protein complex oligomerization
The association of two or more multisubunit protein complexes to form dimers or other multimers of a protein complex. (Gene Ontology, GO_0035786)
Link: http://amigo.geneontology.org/amigo/term/GO:0051259
